JUNB (JunB proto-oncogene, AP-1 transcription factor subunit)
Homo sapiens, TransmiR v3, literature

Activated microRNAs (3):
- hsa-mir-135b: PMID 24631529
- hsa-mir-155: PMID 18048365
- hsa-mir-494: T24T, ChIP, Luciferase reporter assay; PMID 31167152
